Organism: Homo sapiens
Source: Gene Ontology annotations
Aspect: biological process
Further genes annotated only to more specific terms: 695
Evidence codes: IBA biological aspect of ancestor; IDA direct assay; IEA electronic annotation; IMP mutant phenotype; ISS sequence or structural similarity; NAS non-traceable author statement; TAS traceable author statement

Genes annotated directly (36):
- ABL1 (ABL proto-oncogene 1, non-receptor tyrosine kinase): involved in, TAS PMID:20841568; IEA
- ABL2 (ABL proto-oncogene 2, non-receptor tyrosine kinase): involved in, TAS PMID:20841568; IEA
- C2CD4A (C2 calcium dependent domain containing 4A): involved in, IDA (occurs in endothelial cell) PMID:15527968
- C2CD4B (C2 calcium dependent domain containing 4B): involved in, IDA (occurs in endothelial cell) PMID:15527968
- CXCL8 (C-X-C motif chemokine ligand 8): involved in, IDA PMID:2007144
- CXCR3 (C-X-C motif chemokine receptor 3): involved in, IDA PMID:19703720
- CXCR4 (C-X-C motif chemokine receptor 4): involved in, IDA PMID:19703720
- CYTH1 (cytohesin 1): acts upstream of or within, IDA PMID:12606567
- CYTIP (cytohesin 1 interacting protein): acts upstream of or within, IDA PMID:12606567 | involved in, IBA
- DLL1 (delta like canonical Notch ligand 1): involved in, TAS PMID:11912004; IEA
- ENG (endoglin): involved in, TAS PMID:11382917
- EPHA8 (EPH receptor A8): involved in, ISS; IEA
- FES (FES proto-oncogene, tyrosine kinase): involved in, IMP PMID:11509660
- GPR4 (G protein-coupled receptor 4): involved in, IDA PMID:22110680
- IL18 (interleukin 18): involved in, IDA PMID:11477102
- KIF14 (kinesin family member 14): acts upstream of or within, IMP PMID:23209302
- LAMA5 (laminin subunit alpha 5): involved in, NAS PMID:23057746; IEA
- LAMB1 (laminin subunit beta 1): involved in, NAS PMID:23057746
- LAMC1 (laminin subunit gamma 1): involved in, NAS PMID:23057746
- NUAK1 (NUAK family kinase 1): involved in, IDA PMID:20354225
- PKHD1 (PKHD1 ciliary IPT domain containing fibrocystin/polyductin): involved in, ISS
- PKP4 (plakophilin 4): involved in, NAS PMID:8937994
- PLAU (plasminogen activator, urokinase): involved in, IDA PMID:10722842
- PLAUR (plasminogen activator, urokinase receptor): involved in, IDA PMID:10722842
- PPP1CB (protein phosphatase 1 catalytic subunit beta): involved in, IDA PMID:20354225
- PPP1R12A (protein phosphatase 1 regulatory subunit 12A): involved in, IDA PMID:20354225
- PRKX (protein kinase cAMP-dependent X-linked catalytic subunit): involved in, IDA PMID:17980165
- PTK2B (protein tyrosine kinase 2 beta): involved in, IMP PMID:19086031; IBA
- PTPRJ (protein tyrosine phosphatase receptor type J): involved in, IMP PMID:12370829
- RET (ret proto-oncogene): involved in, IDA PMID:21357690
- ROCK1 (Rho associated coiled-coil containing protein kinase 1): involved in, TAS PMID:12778124
- ROCK2 (Rho associated coiled-coil containing protein kinase 2): involved in, TAS PMID:12778124
- TNC (tenascin C): involved in, IDA PMID:11731446; IBA
- TNN (tenascin N): involved in, IDA PMID:17909022; IEA
- VTN (vitronectin): involved in, IDA PMID:10722842; IEA
- YTHDF2 (YTH N6-methyladenosine RNA binding protein F2): involved in, ISS; IEA

Genes annotated directly: involved in, IEA (12):
AGER, EPHA1, EPHA2, LAMA1, LAMA2, LAMA3, LAMA4, LMO7, PIK3CB, PIK3CD, PML, TNR

Genes annotated directly: involved in, IBA (4):
- CBLL1 (Cbl proto-oncogene like 1)
- CBLL2 (Cbl proto-oncogene like 2)
- PTK2 (protein tyrosine kinase 2)
- TNXB (tenascin XB)

Complexes and other annotated entities (4):
- Laminin-511 complex: involved in, NAS PMID:23057746
- Tenascin-C complex: involved in, IDA PMID:11731446
- Tenascin-W complex: involved in, IDA PMID:17909022
- uPA-uPAR-vitronectin complex: involved in, IDA PMID:10722842

GO term: regulation of cell adhesion
Any process that modulates the frequency, rate or extent of attachment of a cell to another cell or to the extracellular matrix.
Identifier: GO:0030155
Parent terms: is a regulation of cellular process
Regulates: regulates cell adhesion
Child terms with annotated genes: negative regulation of cell adhesion (295); regulation of cell-substrate adhesion (207); regulation of cell-cell adhesion (468); regulation of cell adhesion mediated by integrin (45); positive regulation of cell adhesion (437); regulation of cell adhesion involved in heart morphogenesis (3)
